multivesicular body membrane
Mus musculus, Gene Ontology annotations

The lipid bilayer surrounding a multivesicular body.

Identifier: GO:0032585
Synonyms: multivesicular endosome membrane; MVB membrane; MVE membrane
Parent terms: is a late endosome membrane; part of multivesicular body
Aspect: cellular component
Evidence codes: IDA direct assay; IEA electronic annotation; ISO sequence orthology; ISS sequence or structural similarity

Genes annotated directly (2):
- Chmp4b (charged multivesicular body protein 4B): located in, ISO
- Nsg2 (neuron specific gene family member 2): located in, IDA PMID:7829526; IEA

Genes annotated directly: located in, IEA (8):
Sorl1 Atp13a2 Hgs Abca3 Ndfip2 Gimap5 Nsg1 Cd300lg

Genes annotated directly: located in, IEA; ISO (13):
Chmp1a, Chmp1b, Chmp2a, Chmp2b, Chmp3, Chmp4c, Chmp5, Chmp6, Chmp7, Pmel, Rab27a, Rab27b, Slc9a8

Genes annotated directly: located in, ISS; IEA; ISO (4):
- Laptm4b (lysosomal-associated protein transmembrane 4B)
- Tmem9 (transmembrane protein 9)
- Cd63 (CD63 antigen)
- Abcb6 (ATP-binding cassette, sub-family B member 6)
